Relations of Homo sapiens UNK in curated interaction databases, through Pathway Commons

UNK interacts with ABCB7 (BioGRID) [PMID 25737280]; ABCD3 (BioGRID) [PMID 25737280]; ACAT1 (BioGRID) [PMID 25737280]; ACTB (BioGRID) [PMID 25737280]; ACTR2 (BioGRID) [PMID 25737280]; ACTR3 (BioGRID) [PMID 25737280]; AGO1 (BioGRID) [PMID 29395067]; AGO2 (BioGRID) [PMID 29395067]; ALMS1 (BioGRID) [PMID 29395067]; ANKHD1 (BioGRID) [PMID 29395067]; ANKRD17 (BioGRID) [PMID 29395067]; ANP32E (BioGRID) [PMID 25737280]; AP1G1 (BioGRID) [PMID 25737280]; ARF1 (BioGRID) [PMID 25737280]; ARF4 (BioGRID) [PMID 25737280]; ARF5 (BioGRID) [PMID 25737280]; ARHGAP5 (BioGRID) [PMID 25737280]; ARID1A (BioGRID) [PMID 25737280]; ARL6IP1 (BioGRID) [PMID 25737280]; ARPC2 (BioGRID) [PMID 25737280]; ARPC4 (BioGRID) [PMID 25737280]; ATP2A2 (BioGRID) [PMID 25737280]; ATP2B1 (BioGRID) [PMID 25737280]; ATP5F1A (BioGRID) [PMID 25737280]; ATP5F1EP2 (BioGRID) [PMID 25737280].
UNK interacts with ATP5IF1 (BioGRID) [PMID 25737280]; ATP5MJ (BioGRID) [PMID 25737280]; ATP5MK (BioGRID) [PMID 25737280]; ATP5PO (BioGRID) [PMID 25737280]; ATP6AP2 (BioGRID) [PMID 25737280]; ATP6V1B2 (BioGRID) [PMID 22939629]; ATP6V1F (BioGRID) [PMID 22939629]; ATP6V1H (BioGRID) [PMID 25737280]; ATXN1 (IntAct/BioGRID) [PMID 16713569]; ATXN2 (BioGRID) [PMID 29395067]; ATXN2L (BioGRID) [PMID 29395067]; BAG3 (BioGRID) [PMID 29395067]; BCAR1 (BioGRID) [PMID 29395067]; BCLAF1 (BioGRID) [PMID 25737280]; BFAR (BioGRID) [PMID 25737280]; BICD1 (BioGRID) [PMID 28718761]; BIRC6 (BioGRID) [PMID 25737280]; BRD3 (BioGRID) [PMID 25737280]; CALM1 (BioGRID) [PMID 25737280]; CALM2 (BioGRID) [PMID 25737280]; CALM3 (BioGRID) [PMID 25737280]; CAMK2D (IntAct) [PMID 29426014]; CAND1 (BioGRID) [PMID 25737280]; CAPRIN1 (BioGRID) [PMID 29395067]; CBX3 (BioGRID) [PMID 25737280].
UNK interacts with CBX5 (BioGRID) [PMID 25737280]; CC2D1A (BioGRID) [PMID 29395067]; CCDC85C (BioGRID) [PMID 29395067]; CCT4 (BioGRID) [PMID 25737280]; CCT5 (BioGRID) [PMID 25737280]; CCT8 (BioGRID) [PMID 25737280]; CDC42 (BioGRID) [PMID 25737280]; CEP85 (BioGRID) [PMID 29395067]; CFTR (IntAct) [PMID 36012204]; CHMP5 (BioGRID) [PMID 25737280]; CKAP5 (BioGRID) [PMID 25737280]; CLTC (BioGRID) [PMID 25737280]; CNIH4 (BioGRID) [PMID 25737280]; CNOT1 (BioGRID) [PMID 29395067]; CNOT10 (BioGRID) [PMID 29395067]; CNOT11 (BioGRID) [PMID 29395067]; CNOT2 (BioGRID) [PMID 29395067]; CNOT3 (BioGRID) [PMID 29395067]; CNOT6L (BioGRID) [PMID 29395067]; CNOT7 (BioGRID) [PMID 29395067]; CNOT8 (BioGRID) [PMID 25737280, 29395067]; CNOT9 (BioGRID) [PMID 29395067]; COMMD6 (BioGRID) [PMID 25737280]; COPA (BioGRID) [PMID 25737280]; COPB2 (BioGRID) [PMID 25737280].
UNK interacts with COPS3 (BioGRID) [PMID 25737280]; COPS9 (BioGRID) [PMID 25737280]; COX5A (BioGRID) [PMID 25737280]; COX7A2 (BioGRID) [PMID 25737280]; COX7B (BioGRID) [PMID 25737280]; CPEB1 (IntAct/BioGRID) [PMID 35140242]; CPEB4 (BioGRID) [PMID 29395067]; CSDE1 (BioGRID) [PMID 25737280]; CSE1L (BioGRID) [PMID 25737280]; CSNK2B (BioGRID) [PMID 25737280]; CSTF3 (BioGRID) [PMID 25737280]; CTNNA1 (BioGRID) [PMID 25737280]; CTNNB1 (BioGRID) [PMID 25737280]; CTSB (BioGRID) [PMID 25737280]; CUL2 (BioGRID) [PMID 25737280]; CUL3 (BioGRID) [PMID 35563538]; CUL4A (BioGRID) [PMID 25737280]; CYRIB (BioGRID) [PMID 25737280]; DDX5 (BioGRID) [PMID 25737280]; DHX15 (BioGRID) [PMID 25737280]; DHX36 (BioGRID) [PMID 25737280]; DNM1L (BioGRID) [PMID 25737280]; DPY30 (BioGRID) [PMID 25737280]; DPYSL2 (BioGRID) [PMID 25737280]; DST (BioGRID) [PMID 25737280].
UNK interacts with DSTN (BioGRID) [PMID 22939629]; DVL3 (BioGRID) [PMID 29395067]; DYNC1H1 (BioGRID) [PMID 25737280]; DYNLRB1 (BioGRID) [PMID 28718761]; EEF1A1 (BioGRID) [PMID 25737280]; EEF2 (BioGRID) [PMID 25737280]; EIF2S3 (BioGRID) [PMID 25737280]; EIF3A (BioGRID) [PMID 25737280]; EIF3E (BioGRID) [PMID 25737280]; EIF3H (BioGRID) [PMID 25737280]; EIF4A1 (BioGRID) [PMID 25737280]; EIF4A2 (BioGRID) [PMID 25737280]; EIF4ENIF1 (BioGRID) [PMID 29395067]; EIF4G1 (BioGRID) [PMID 25737280]; EIF4G2 (BioGRID) [PMID 25737280]; EIF4H (BioGRID) [PMID 25737280]; EMC6 (BioGRID) [PMID 25737280]; ESR1 (IntAct/BioGRID) [PMID 31527615]; FAM13B (BioGRID) [PMID 25737280]; FAM193A (BioGRID) [PMID 29395067]; FBXO11 (BioGRID) [PMID 25737280]; FMR1 (BioGRID) [PMID 29395067]; FOXP1 (BioGRID) [PMID 25737280]; FUBP3 (BioGRID) [PMID 29395067]; FXR2 (BioGRID) [PMID 29395067].
UNK interacts with G3BP1 (BioGRID) [PMID 29395067]; G3BP2 (BioGRID) [PMID 29395067]; GARRE1 (BioGRID) [PMID 29395067]; GARS1 (BioGRID) [PMID 25737280]; GDI1 (BioGRID) [PMID 25737280]; GDI2 (BioGRID) [PMID 25737280]; GFPT1 (BioGRID) [PMID 25737280]; GGPS1 (BioGRID) [PMID 25737280]; GHITM (BioGRID) [PMID 25737280]; GLE1 (BioGRID) [PMID 29395067]; GLS (BioGRID) [PMID 25737280]; GLUD1 (BioGRID) [PMID 25737280]; GOLGA1 (BioGRID) [PMID 34079125]; GPBP1 (BioGRID) [PMID 29395067]; GPBP1L1 (BioGRID) [PMID 29395067]; GPR85 (BioGRID) [PMID 25737280]; GSK3A (BioGRID) [PMID 36779422]; GSK3B (BioGRID) [PMID 36779422]; GTF2H5 (BioGRID) [PMID 25737280]; H3-3A (BioGRID) [PMID 25737280]; H3-3B (BioGRID) [PMID 25737280]; HAPSTR1 (BioGRID) [PMID 25737280]; HAT1 (BioGRID) [PMID 25737280]; HDAC2 (BioGRID) [PMID 25737280]; HECA (BioGRID) [PMID 29395067].
UNK interacts with HELZ (BioGRID) [PMID 29395067]; HERC1 (BioGRID) [PMID 25737280]; HINT1 (BioGRID) [PMID 25737280]; HMGCR (BioGRID) [PMID 25737280]; HNRNPAB (BioGRID) [PMID 25737280]; HNRNPDL (BioGRID) [PMID 25737280]; HNRNPH1 (BioGRID) [PMID 25737280]; HNRNPL (BioGRID) [PMID 25737280]; HNRNPU (BioGRID) [PMID 25737280]; HSP90AA1 (BioGRID) [PMID 25737280]; HSP90AB1 (BioGRID) [PMID 25737280]; HSPA4 (BioGRID) [PMID 25737280]; HSPA9 (BioGRID) [PMID 25737280]; HSPD1 (BioGRID) [PMID 25737280]; HSPE1 (BioGRID) [PMID 25737280]; HUWE1 (BioGRID) [PMID 25737280]; IARS2 (BioGRID) [PMID 29395067]; ID3 (BioGRID) [PMID 25737280]; IGBP1 (BioGRID) [PMID 22939629]; IGF2BP2 (BioGRID) [PMID 29395067]; IP6K2 (BioGRID) [PMID 25737280]; IPO7 (BioGRID) [PMID 25737280]; IPO9 (BioGRID) [PMID 25737280]; ITGB1 (BioGRID) [PMID 25737280]; ITM2B (BioGRID) [PMID 25737280].
UNK interacts with JPT1 (BioGRID) [PMID 25737280]; KCNK3 (IntAct) [PMID 36012204]; KDM1A (BioGRID) [PMID 25737280]; KIAA1671 (BioGRID) [PMID 29395067]; KPNA4 (BioGRID) [PMID 25737280]; KPNA6 (BioGRID) [PMID 25737280]; KPNB1 (BioGRID) [PMID 25737280]; KRAS (BioGRID) [PMID 25737280]; KRT8 (BioGRID) [PMID 34079125]; LAPTM4A (BioGRID) [PMID 25737280]; LARP4B (BioGRID) [PMID 29395067]; LDHA (BioGRID) [PMID 25737280]; LEPROTL1 (BioGRID) [PMID 25737280]; LIMCH1 (BioGRID) [PMID 25737280]; LRRC58 (BioGRID) [PMID 25737280]; LSM12 (BioGRID) [PMID 29395067]; LSM14A (BioGRID) [PMID 29395067]; LUC7L3 (BioGRID) [PMID 25737280]; MACO1 (BioGRID) [PMID 29395067]; MACROH2A1 (BioGRID) [PMID 25737280]; MAPRE1 (BioGRID) [PMID 25737280]; MARCHF5 (BioGRID) [PMID 25737280]; MATR3 (BioGRID) [PMID 25737280]; MCL1 (BioGRID) [PMID 25737280]; MCMBP (BioGRID) [PMID 25737280].
UNK interacts with MCRIP1 (BioGRID) [PMID 29395067]; MCRIP2 (BioGRID) [PMID 29395067]; MDFI (BioGRID) [PMID 33961781]; MED14 (BioGRID) [PMID 25737280]; MEX3A (BioGRID) [PMID 29395067]; MFSD14B (BioGRID) [PMID 25737280]; MGA (BioGRID) [PMID 25737280]; MGST3 (BioGRID) [PMID 25737280]; MICOS10 (BioGRID) [PMID 25737280]; MKLN1 (BioGRID) [PMID 25737280]; MLLT6 (BioGRID) [PMID 25737280]; MOB2 (BioGRID) [PMID 29395067]; MSH6 (BioGRID) [PMID 25737280]; MTA2 (BioGRID) [PMID 25737280]; MTMR2 (BioGRID) [PMID 25737280]; MTREX (BioGRID) [PMID 25737280]; NAP1L4 (BioGRID) [PMID 25737280]; NBEA (BioGRID) [PMID 29395067]; NCBP1 (BioGRID) [PMID 25737280]; NCL (BioGRID) [PMID 25737280]; NDFIP1 (BioGRID) [PMID 25737280]; NFIB (BioGRID) [PMID 25737280]; NPAT (BioGRID) [PMID 25737280]; NRBF2 (BioGRID) [PMID 29395067]; NTRK1 (BioGRID) [PMID 25737280].
UNK interacts with NUFIP2 (BioGRID) [PMID 25737280]; NUP155 (BioGRID) [PMID 25737280]; NUP98 (BioGRID) [PMID 25737280]; OCIAD1 (BioGRID) [PMID 25737280]; OGDH (BioGRID) [PMID 25737280]; OGT (BioGRID) [PMID 25737280]; OPA1 (BioGRID) [PMID 25737280]; OTUD4 (BioGRID) [PMID 29395067]; PABPC1 (IntAct/BioGRID) [PMID 29395067, 35044719]; PABPC4 (BioGRID) [PMID 29395067]; PAICS (BioGRID) [PMID 22939629]; PARK7 (BioGRID) [PMID 25737280]; PAX5 (BioGRID) [PMID 25737280]; PAX8 (IntAct) [PMID 20195357]; PCBP1 (BioGRID) [PMID 25737280]; PDCD10 (BioGRID) [PMID 25737280]; PDCD4 (BioGRID) [PMID 25737280]; PDIA3 (BioGRID) [PMID 25737280]; PDIA6 (BioGRID) [PMID 25737280]; PHB2 (BioGRID) [PMID 25737280]; PICALM (BioGRID) [PMID 25737280]; PJA2 (BioGRID) [PMID 25737280]; PKN2 (BioGRID) [PMID 25737280]; PLAA (BioGRID) [PMID 25737280]; PLEKHA4 (BioGRID) [PMID 31091453].
UNK interacts with PLK2 (BioGRID) [PMID 25737280]; PLS3 (BioGRID) [PMID 25737280]; PNRC1 (BioGRID) [PMID 25737280]; POLR2A (BioGRID) [PMID 25737280]; POLR2H (BioGRID) [PMID 25737280]; PPID (BioGRID) [PMID 25737280]; PPP1CB (BioGRID) [PMID 25737280]; PPP1R13B (BioGRID) [PMID 29395067]; PPP1R15B (BioGRID) [PMID 25737280]; PPP2CA (BioGRID) [PMID 25737280]; PPP6R3 (BioGRID) [PMID 25737280]; PRDX3 (BioGRID) [PMID 25737280]; PRRC2A (BioGRID) [PMID 29395067]; PRRC2B (BioGRID) [PMID 25737280, 29395067]; PRRC2C (BioGRID) [PMID 29395067]; PSEN1 (BioGRID) [PMID 25737280]; PSMB1 (BioGRID) [PMID 25737280]; PTGES3 (BioGRID) [PMID 25737280]; PTP4A2 (BioGRID) [PMID 25737280]; PTPRF (BioGRID) [PMID 25737280]; PUM1 (BioGRID) [PMID 29395067]; PUM2 (BioGRID) [PMID 29395067]; R3HDM1 (BioGRID) [PMID 29395067]; RAB14 (BioGRID) [PMID 25737280]; RAB1A (BioGRID) [PMID 25737280].
UNK interacts with RAB5A (BioGRID) [PMID 25737280]; RACK1 (BioGRID) [PMID 25737280]; RAD21 (BioGRID) [PMID 25737280]; RANBP9 (BioGRID) [PMID 25737280]; RAP1A (BioGRID) [PMID 25737280]; RBFOX2 (BioGRID) [PMID 25737280]; RBMS1 (BioGRID) [PMID 29395067]; RC3H1 (BioGRID) [PMID 29395067]; RC3H2 (BioGRID) [PMID 29395067]; RER1 (BioGRID) [PMID 25737280]; RLIM (BioGRID) [PMID 25737280]; RNF214 (BioGRID) [PMID 29395067]; RO60 (BioGRID) [PMID 25737280]; RPA3 (BioGRID) [PMID 25737280]; RPL22L1 (BioGRID) [PMID 25737280]; RPL30 (BioGRID) [PMID 25737280]; RPS27A (BioGRID) [PMID 22939629]; RPS27L (BioGRID) [PMID 25737280]; RPS3 (BioGRID) [PMID 25737280]; RPTOR (BioGRID) [PMID 25940091]; RRN3 (BioGRID) [PMID 25737280]; RTCB (BioGRID) [PMID 25737280]; RTN4 (BioGRID) [PMID 25737280]; S100A4 (BioGRID) [PMID 22939629]; S100A9 (BioGRID) [PMID 22939629].
UNK interacts with SAFB (BioGRID) [PMID 25737280]; SAR1A (BioGRID) [PMID 25737280]; SAV1 (IntAct/BioGRID) [PMID 24255178]; SDCBP (BioGRID) [PMID 25737280]; SDHC (BioGRID) [PMID 25737280]; SEC24A (BioGRID) [PMID 22939629]; SERBP1 (BioGRID) [PMID 34079125]; SERINC1 (BioGRID) [PMID 25737280]; SF3B1 (BioGRID) [PMID 25737280]; SF3B3 (BioGRID) [PMID 25737280]; SFPQ (BioGRID) [PMID 25737280]; SH3RF1 (BioGRID) [PMID 29395067]; SHTN1 (BioGRID) [PMID 22939629]; SIN3A (BioGRID) [PMID 25737280]; SIRT2 (BioGRID) [PMID 29395067]; SLC16A1 (BioGRID) [PMID 25737280]; SLC25A3 (BioGRID) [PMID 25737280]; SLC38A1 (BioGRID) [PMID 25737280]; SLC38A2 (BioGRID) [PMID 25737280]; SLC4A7 (BioGRID) [PMID 25737280]; SMAP2 (BioGRID) [PMID 29395067]; SMG1 (BioGRID) [PMID 29395067]; SMG5 (BioGRID) [PMID 29395067]; SMG7 (BioGRID) [PMID 29395067]; SMG8 (BioGRID) [PMID 29395067].
UNK interacts with SMG9 (BioGRID) [PMID 29395067]; SND1 (BioGRID) [PMID 29395067]; SNRPE (BioGRID) [PMID 25737280]; SPCS1 (BioGRID) [PMID 25737280]; SPTBN1 (BioGRID) [PMID 25737280]; SRRM2 (BioGRID) [PMID 25737280]; SRXN1 (BioGRID) [PMID 22939629]; STAM (BioGRID) [PMID 22939629]; STAT1 (BioGRID) [PMID 32123171]; STAU1 (BioGRID) [PMID 36232890]; STT3B (BioGRID) [PMID 25737280]; SUB1 (BioGRID) [PMID 25737280]; SYNE3 (BioGRID) [PMID 34079125]; SYNJ1 (BioGRID) [PMID 29395067]; TBKBP1 (BioGRID) [PMID 29395067]; TCP1 (BioGRID) [PMID 25737280]; TDRD3 (BioGRID) [PMID 29395067]; TFG (BioGRID) [PMID 25737280]; TMEM30A (BioGRID) [PMID 25737280]; TMPO (BioGRID) [PMID 25737280]; TNIP1 (BioGRID) [PMID 29395067]; TNKS1BP1 (BioGRID) [PMID 29395067]; TNPO3 (BioGRID) [PMID 25737280]; TNRC6A (BioGRID) [PMID 29395067]; TNRC6B (BioGRID) [PMID 29395067].
UNK interacts with TNRC6C (BioGRID) [PMID 29395067]; TOMM70 (BioGRID) [PMID 25737280]; TOP2A (BioGRID) [PMID 25737280]; TOP2B (BioGRID) [PMID 25737280]; TOP3B (BioGRID) [PMID 29395067, 34709727]; TPM3 (BioGRID) [PMID 29395067]; TPM4 (BioGRID) [PMID 29395067]; TRA2B (BioGRID) [PMID 25737280]; TRAPPC8 (BioGRID) [PMID 25737280]; TRIM14 (BioGRID) [PMID 29053956]; TRIP6 (BioGRID) [PMID 22939629]; TSC22D1 (BioGRID) [PMID 25737280]; TTLL12 (BioGRID) [PMID 22939629]; TUBB (BioGRID) [PMID 25737280]; TXN (BioGRID) [PMID 25737280]; TXNL1 (BioGRID) [PMID 25737280]; TXNL4A (BioGRID) [PMID 25737280]; TYMS (BioGRID) [PMID 22939629]; UBA1 (BioGRID) [PMID 25737280]; UBA2 (BioGRID) [PMID 22939629]; UBA52 (BioGRID) [PMID 22939629]; UBAP2 (BioGRID) [PMID 29395067]; UBAP2L (BioGRID) [PMID 29395067]; UBB (BioGRID) [PMID 22939629]; UBC (BioGRID) [PMID 22939629].
UNK interacts with UBE2A (BioGRID) [PMID 22939629]; UBE2B (BioGRID) [PMID 22939629, 25737280]; UBE2C (BioGRID) [PMID 22939629]; UBE2D1 (BioGRID) [PMID 22939629]; UBE2G1 (BioGRID) [PMID 25737280]; UBQLN1 (BioGRID) [PMID 22939629]; UBXN1 (BioGRID) [PMID 22939629]; UCHL3 (BioGRID) [PMID 22939629]; UFC1 (BioGRID) [PMID 22939629]; UGP2 (BioGRID) [PMID 25737280]; UNKL (BioGRID) [PMID 29395067]; UPF1 (BioGRID) [PMID 29395067]; USP10 (BioGRID) [PMID 29395067]; USP14 (BioGRID) [PMID 25737280]; USP34 (BioGRID) [PMID 22939629]; USP9X (BioGRID) [PMID 22939629, 25737280]; VCL (BioGRID) [PMID 25737280]; VPS26A (BioGRID) [PMID 22939629]; VPS35 (BioGRID) [PMID 25737280]; WAC (BioGRID) [PMID 25737280]; XPO1 (BioGRID) [PMID 25737280]; YAP1 (BioGRID) [PMID 22939629]; YBX1 (BioGRID) [PMID 25737280]; YIPF4 (BioGRID) [PMID 25737280]; YIPF6 (BioGRID) [PMID 25737280].
UNK interacts with YME1L1 (BioGRID) [PMID 25737280]; YTHDF1 (BioGRID) [PMID 29395067]; YTHDF2 (BioGRID) [PMID 29395067]; YTHDF3 (BioGRID) [PMID 29395067]; YWHAB (BioGRID) [PMID 25737280]; YWHAE (BioGRID) [PMID 25737280]; YWHAG (BioGRID) [PMID 25737280]; YWHAZ (BioGRID) [PMID 25737280]; ZC3H7A (BioGRID) [PMID 29395067]; ZFYVE19 (BioGRID) [PMID 22939629]; ZNF598 (BioGRID) [PMID 29395067]; ZRANB2 (BioGRID) [PMID 22939629].